# regulation of protein localization to kinetochore (GO:1905340)

Organism: Caenorhabditis elegans
Source: WormEnrichr library Coexpression Predicted GO Biological Process 2018
Set type: genes predicted for the term from their co-expression with genes already linked to it

Genes (109):
ani-1, apc-1, aspm-1, bmk-1, capg-1, cdk-2, cep-1, cku-70, ctf-4, cyk-4, czw-1, dcr-1, dna-2, drp-1, dsh-2, ect-2, efl-1, eftu-2, emb-5, fcd-2, fzy-1, glp-1, gon-4, hcf-1, hcp-1,
hcp-2, hcp-4, hcp-6, him-1, him-17, hira-1, hsr-9, htp-3, icp-1, ifet-1, isw-1, kle-2, klp-19, knl-1, lex-1, lin-35, lin-5, lin-53, mat-3, mcm-10, mcm-4, mcm-7, mel-28, mes-4, met-2,
mre-11, msh-2, msh-6, mtr-4, mus-101, mut-7, nasp-2, nmy-2, npp-10, npp-14, npp-15, npp-2, npp-21, npp-3, npp-5, npp-6, npp-8, orc-1, orc-5, parg-1, pash-1, pig-1, plk-1, pold-1, pole-1,
pri-1, prp-8, rga-3, rha-1, rnr-1, rpa-1, rpn-2, scc-1, scc-3, sep-1, sftb-1, sin-3, skp-1, slx-1, smc-4, smgl-2, spd-2, spd-5, spt-16, spt-5, syf-3, T16G12.6, tftc-3, tim-1, top-2,
tpp-2, trr-1, ubq-1, ubr-5, ulp-2, wee-1.3, zen-4, zyg-12, zyg-9
